Organism: Homo sapiens
Source: Enrichr library HuBMAP ASCTplusB augmented 2022
Set type: marker genes of a cell type
Resource: https://hubmapconsortium.github.io/ccf-asct-reporter/

Genes (101):
KRT7, RP11-270B14.1, RP11-270C12.3, RP11-270F18.2, RP11-270L13.1, RP11-270M14.1, RP11-271C24.3, RP11-271K11.1, RP11-271K11.5, RP11-271K11.6, RP11-272G22.1, RP11-272G22.2, RP11-272G22.3, RP11-272J7.6, RP11-272L13.2, RP11-272L13.4, RP11-272M24.2, RP11-272P10.3, RP11-273P3.1, RP11-274B18.3, RP11-274B21.1, RP11-274B21.12, RP11-274B21.13, RP11-274B21.2, RP11-274B21.3,
RP11-274B21.4, RP11-274B21.5, RP11-274E6.1, RP11-274E7.1, RP11-274E7.2, RP11-274J15.2, RP11-281B1.2, RP11-281H11.2, RP11-281J9.1, RP11-281O15.2, RP11-281O15.5, RP11-281O15.7, RP11-281P11.1, RP11-282M16.1, RP11-282M24.1, RP11-283C24.2, RP11-284B18.3, RP11-284H12.1, RP11-284L19.1, RP11-285A15.1, RP11-285M22.2, RP11-286B5.1, RP11-286H14.1, RP11-286H14.2, RP11-286H14.4,
RP11-286N22.8, RP11-287D1.3, RP11-287F9.1, RP11-287J9.1, RP11-288C17.1, RP11-288C17.3, RP11-288D15.1, RP11-288E14.2, RP11-288G3.3, RP11-288G3.4, RP11-288H12.3, RP11-288K12.1, RP11-289A15.1, RP11-289E15.1, RP11-289I10.2, RP11-289I10.3, RP11-289K10.1, RP11-28B23.1, RP11-28O3.1, RP11-28P17.3, RP11-290D2.5, RP11-290H9.2, RP11-290I21.2, RP11-290L1.4, RP11-290L1.6,
RP11-290L1.7, RP11-290L7.3, RP11-290L7.5, RP11-290O12.1, RP11-290P14.2, RP11-291C6.1, RP11-291H24.1, RP11-291L19.1, RP11-291L22.9, RP11-291O7.1, RP11-292B8.2, RP11-292I17.1, RP11-292K15.1, RP11-292K15.2, RP11-293A21.2, RP11-293B20.2, RP11-293B7.1, RP11-293D9.2, RP11-293F5.8, RP11-293G6__B.8, RP11-293I14.2, RP11-293K19.1, RP11-294C11.1, RP11-294C11.10, RP11-294C11.11,
RP11-294C11.3

Set: Eccrine cell - Large Intestine
